Organism: Mus musculus (genes given as human orthologs)
Source: Harmonizome dataset MPO Gene-Phenotype Associations
Set type: phenotype
Association: gene-phenotype associations from phenotyping studies of knockout mice
Measurement: association by various assays depending on phenotype

Genes (7):
COL4A1, LAMA1, LAMB2, TCF7L1, POMGNT1, FKRP, PXDN

Gene set: abnormal retina inner limiting membrane morphology
any structural anomaly of the row of fused Muller cell processes and astrocytes that separates the retinal nerve fiber layer from the vitreous (Mammalian Phenotype Ontology, MP_0010235)
Link: http://www.informatics.jax.org/searches/Phat.cgi?id=MP:0010235
